Organism: Mus musculus
Source: Alliance of Genome Resources disease annotations
Evidence codes: IEA electronic annotation

Associated genes (31):
- Akp3 (alkaline phosphatase 3, intestine, not Mn requiring): implicated via orthology, IEA based on PHO8 (Sce)
- Alpi (alkaline phosphatase, intestinal): implicated via orthology, IEA based on PHO8 (Sce)
- Alpl (alkaline phosphatase, liver/bone/kidney): implicated via orthology, IEA based on PHO8 (Sce)
- Alppl2 (alkaline phosphatase, placental-like 2): implicated via orthology, IEA based on PHO8 (Sce)
- Ccnd2 (cyclin D2): marker via orthology, IEA based on CCND2 (Hsa)
- Chek2 (checkpoint kinase 2): marker via orthology, IEA based on CHEK2 (Hsa)
- Dnaaf1 (dynein, axonemal assembly factor 1): implicated via orthology, IEA based on dnaaf1 (Dre)
- Fas (Fas cell surface death receptor): marker via orthology, IEA based on FAS (Hsa)
- Fasl (Fas ligand): marker via orthology, IEA based on FASLG (Hsa)
- Fhit (fragile histidine triad gene): marker via orthology, IEA based on FHIT (Hsa)
- Hmbs (hydroxymethylbilane synthase): marker via orthology, IEA based on HMBS (Hsa)
- Hras (Hras proto-oncogene, GTPase): implicated via orthology, IEA based on HRAS (Hsa)
- Inha (inhibin alpha): marker via orthology, IEA based on INHA (Hsa)
- Insr (insulin receptor): marker via orthology, IEA based on INSR (Hsa)
- Jup (junction plakoglobin): marker via orthology, IEA based on JUP (Hsa)
- Kcne1 (potassium voltage-gated channel, Isk-related subfamily, member 1): marker via orthology, IEA based on KCNE1 (Hsa)
- Kcnq1 (potassium voltage-gated channel, subfamily Q, member 1): marker via orthology, IEA based on KCNQ1 (Hsa)
- Kit (Kit proto-oncogene receptor tyrosine kinase): implicated via orthology, IEA based on KIT (Hsa)
- Kras (Kras proto-oncogene, GTPase): implicated via orthology, IEA based on KRAS (Hsa)
- Pcna (proliferating cell nuclear antigen): marker via orthology, IEA based on PCNA (Hsa)
- Pdgfra (platelet derived growth factor receptor, alpha polypeptide): marker via orthology, IEA based on PDGFRA (Hsa)
- Pdpn (podoplanin): marker via orthology, IEA based on PDPN (Hsa)
- Plaat3 (phospholipase A and acyltransferase 3): marker via orthology, IEA based on PLAAT3 (Hsa)
- Pou5f1 (POU domain, class 5, transcription factor 1): marker via orthology, IEA based on POU5F1 (Hsa)
- Prmt5 (protein arginine N-methyltransferase 5): marker via orthology, IEA based on PRMT5 (Hsa)
- Rb1 (RB transcriptional corepressor 1): marker via orthology, IEA based on RB1 (Hsa)
- Smad4 (SMAD family member 4): implicated via orthology, IEA based on SMAD4 (Hsa)
- Tymp (thymidine phosphorylase): marker via orthology, IEA based on TYMP (Hsa)
- Vegfa (vascular endothelial growth factor A): marker via orthology, IEA based on VEGFA (Hsa)
- Xrcc1 (X-ray repair complementing 1): implicated via orthology, IEA based on XRCC1 (Hsa)
- Zfp354a (zinc finger protein 354A): marker via orthology, IEA based on ZNF354A (Hsa)

Disease: seminoma
A germinoma that has material basis in cells that make sperm and eggs.
Identifier: DOID:4440
Synonyms: pure seminoma; seminomas
Parent terms: is a germ cell cancer; is a germinoma
